Structure: oral epithelium (part 1 of 2)
Species: Mus musculus
Database: Alliance of Genome Resources curated wild-type expression
Identifier: EMAPA:26942
Parent terms: is a oral region epithelium; part of oral region; part of oral mucosa
Aspect: anatomical structure

Genes expressed here (591):
- 2900026A02Rik: (TS23, RNA in situ) PMID:21267068
- Abca1: (TS28, knock-in reporter) PMID:24194600
- Acaa2 (acetyl-CoA acyltransferase 2): (TS23, RNA in situ) PMID:21267068
- Acan: (TS28, knock-in reporter) PMID:24194600
- Acp5: (TS26, RNA in situ) PMID:10853965; (TS26, immunohistochemistry) PMID:10853965
- Acsl5: (TS23, RNA in situ) PMID:21267068
- Adamtsl5 (ADAMTS-like 5): (TS24, immunohistochemistry) PMID:23010571
- Adgrg1: (TS23, RNA in situ) PMID:21267068
- Adipor1: (TS28, knock-in reporter) PMID:24194600
- Adipor2: (TS28, knock-in reporter) PMID:24194600
- Agrn (agrin): (TS24, immunohistochemistry) PMID:18757743
- Ahnak: (TS28, knock-in reporter) PMID:24194600
- Ahr: (TS22, immunohistochemistry) PMID:12068950
- Aldh1a1 (aldehyde dehydrogenase family 1, subfamily A1): (TS24, RNA in situ) PMID:11744377
- Aldh3a1: (TS28, knock-in reporter) PMID:24194600
- Amelx: (TS24, immunohistochemistry) PMID:19097165
- Angptl3: (TS28, knock-in reporter) PMID:24194600
- Ankrd11: (TS22, immunohistochemistry) PMID:33996804; (TS21, immunohistochemistry) PMID:33996804; 1 more
- Ano1 (anoctamin 1, calcium activated chloride channel): (TS19, RNA in situ) PMID:19059364; (TS20, RNA in situ) PMID:19059364
- Ano10: (TS19, RNA in situ) PMID:19059364; (TS20, RNA in situ) PMID:19059364
- Ano6: (TS20, RNA in situ) PMID:19059364; (TS19, RNA in situ) PMID:19059364
- Ano8: (TS19, RNA in situ) PMID:19059364; (TS20, RNA in situ) PMID:19059364
- Anxa1: (TS23, RNA in situ) PMID:21267068
- Anxa2: (TS23, immunohistochemistry) PMID:8719346
- Anxa8: (TS23, RNA in situ) PMID:21267068
- Ap1m2: (TS23, RNA in situ) PMID:21267068
- Ap4e1 (adaptor-related protein complex AP-4, epsilon 1): (TS28, knock-in reporter) PMID:24194600
- Apod: (TS23, RNA in situ) PMID:21267068
- Aqp1: (TS28, knock-in reporter) PMID:24194600
- Aqp3: (TS28, knock-in reporter) PMID:24194600
- Arf4: (TS23, RNA in situ) PMID:21267068
- Arg1 (arginase, liver): (TS27, RNA in situ) PMID:12049781; (TS25, RNA in situ) PMID:12049781; 1 more
- Arhgap29: (TS21, immunohistochemistry) PMID:28817352; (TS23, RNA in situ) PMID:21267068; 1 more
- Arhgef19: (TS23, RNA in situ) PMID:21267068
- Arhgef28: (TS28, knock-in reporter) PMID:24194600
- Arl8b (ADP-ribosylation factor-like 8B): (TS23, RNA in situ) PMID:21267068
- Arnt: (TS22, immunohistochemistry) PMID:12068950; (TS27, immunohistochemistry) PMID:12068950; 1 more
- Asb8: (TS28, knock-in reporter) PMID:24194600
- Ascc2: (TS28, knock-in reporter) PMID:24194600
- Atf1: (TS20, immunohistochemistry) PMID:29445242; (TS22, immunohistochemistry) PMID:29445242
- Atf2: (TS28, knock-in reporter) PMID:24194600
- Atf3: (TS28, knock-in reporter) PMID:24194600
- Atg13: (TS28, knock-in reporter) PMID:24194600
- Atg3: (TS28, knock-in reporter) PMID:24194600
- Atn1: (TS28, knock-in reporter) PMID:24194600
- Atp2a2: (TS28, knock-in reporter) PMID:24194600
- Atp6v0a4: (TS28, knock-in reporter) PMID:24194600
- Atxn3: (TS24, immunohistochemistry) PMID:15233999
- Axin2: (TS23, RNA in situ) PMID:21267068
- Barx2: (TS23, RNA in situ) PMID:21267068
- Bbox1: (TS28, knock-in reporter) PMID:24194600
- Bcl11b: (TS17, immunohistochemistry) PMID:19251658; (TS20, immunohistochemistry) PMID:19251658; 2 more
- Bcl3: (TS28, knock-in reporter) PMID:24194600
- Bdh1: (TS23, RNA in situ) PMID:21267068
- Becn1: (TS21, immunohistochemistry) PMID:23793984
- Bmp2: (TS20, RNA in situ) PMID:7589793; (TS17, RNA in situ) PMID:9847236
- Bmp4: (TS19, RNA in situ) PMID:10704389; (TS19, RNA in situ) PMID:9707326; 7 more
- Bmp7: (TS20, knock-in reporter) PMID:19563471
- Bmpr1a (bone morphogenetic protein receptor, type 1A): (TS22, immunohistochemistry) PMID:16432712; (TS21, immunohistochemistry) PMID:16432712; 2 more
- Bmpr2: (TS22, immunohistochemistry) PMID:16432712; (TS23, immunohistochemistry) PMID:16432712; 1 more
- Boc: (TS28, knock-in reporter) PMID:24194600
- Btbd1: (TS28, knock-in reporter) PMID:24194600
- Btbd3: (TS28, knock-in reporter) PMID:24194600
- Btg2: (TS23, RNA in situ) PMID:21267068
- C1qtnf2: (TS28, knock-in reporter) PMID:24194600
- C2cd3: (TS22, knock-in reporter) PMID:34211969; (TS19, knock-in reporter) PMID:34211969
- Ca12: (TS23, RNA in situ) PMID:21267068
- Cab39l: (TS28, knock-in reporter) PMID:24194600
- Calm4: (TS24, immunohistochemistry) PMID:15922673
- Calm5: (TS24, immunohistochemistry) PMID:15922673
- Capg: (TS23, RNA in situ) PMID:21267068
- Capn1: (TS22, immunohistochemistry) PMID:19683220; (TS28, immunohistochemistry) PMID:19683220; 3 more
- Capn2: (TS26, immunohistochemistry) PMID:19683220; (TS28, immunohistochemistry) PMID:19683220; 3 more
- Casp12: (TS23, immunohistochemistry) PMID:33178702; (TS21, immunohistochemistry) PMID:33178702
- Casp3: (TS21, immunohistochemistry) PMID:26628486
- Cast: (TS22, immunohistochemistry) PMID:19683220; (TS27, immunohistochemistry) PMID:19683220; 3 more
- Casz1: (TS28, knock-in reporter) PMID:24194600
- Cblc: (TS23, RNA in situ) PMID:21267068
- Cbln1: (TS21, RNA in situ) PMID:30875130; (TS19, RNA in situ) PMID:30875130
- Ccn2: (TS21, immunohistochemistry) PMID:28825193; (TS26, RNA in situ) PMID:12712324
- Cd2ap: (TS28, immunohistochemistry) PMID:18177421
- Cd34: (TS23, RNA in situ) PMID:21267068
- Cd44: (TS17, RNA in situ) PMID:9847236
- Cd9: (TS23, RNA in situ) PMID:21267068
- Cdc42: (TS28, knock-in reporter) PMID:24194600; (TS27, immunohistochemistry) PMID:29684584
- Cdcp1: (TS23, RNA in situ) PMID:21267068
- Cdh1: (TS22, immunohistochemistry) PMID:9712528; (TS22, immunohistochemistry) PMID:11878758; 4 more
- Cdh2 (cadherin 2): (TS20, RNA in situ) PMID:34722506
- Cdkn1a: (TS17, immunohistochemistry) PMID:22154697; (TS19, immunohistochemistry) PMID:22154697
- Cep83: (TS23, RNA in situ) PMID:21267068
- Cers4: (TS23, RNA in situ) PMID:21267068
- Cfap57: (TS25, RNA in situ) PMID:21574244
- Chd4: (TS28, knock-in reporter) PMID:24194600
- Chic2: (TS28, knock-in reporter) PMID:24194600
- Chmp4c: (TS28, knock-in reporter) PMID:24194600
- Cib1: (TS28, knock-in reporter) PMID:24194600
- Ckap4: (TS28, knock-in reporter) PMID:24194600
- Cldn1: (TS20, RNA in situ) PMID:17075866
- Cldn10: (TS20, RNA in situ) PMID:17075866; (TS23, RNA in situ) PMID:21267068
- Cldn3: (TS20, RNA in situ) PMID:17075866
- Cldn4: (TS20, RNA in situ) PMID:17075866
- Cldn6: (TS17, RNA in situ) PMID:20533405; (TS20, RNA in situ) PMID:17075866
- Cldn7: (TS23, RNA in situ) PMID:21267068; (TS20, RNA in situ) PMID:17075866
- Cldn8: (TS23, RNA in situ) PMID:21267068
- Clspn: (TS28, knock-in reporter) PMID:24194600
- Col17a1: (TS23, RNA in situ) PMID:21267068
- Col18a1: (TS24, immunohistochemistry) PMID:18757743
- Col1a2: (TS28, knock-in reporter) PMID:24194600
- Col2a1: (TS17, RNA in situ) PMID:8405667; (TS19, RNA in situ) PMID:8405667
- Col4a1 (collagen, type IV, alpha 1): (TS24, immunohistochemistry) PMID:18757743
- Col4a2: (TS24, immunohistochemistry) PMID:18757743
- Col4a5: (TS24, immunohistochemistry) PMID:18757743
- Col4a6: (TS24, immunohistochemistry) PMID:18757743
- Cops5: (TS24, RNA in situ) PMID:15183309
- Crabp1: (TS22, RNA in situ) PMID:1663469
- Creb5: (TS23, RNA in situ) PMID:21267068
- Crebbp: (TS20, immunohistochemistry) PMID:10610021
- Csnk2a1: (TS20, immunohistochemistry) PMID:8184654; (TS19, immunohistochemistry) PMID:8184654
- Csnk2b: (TS20, immunohistochemistry) PMID:8184654; (TS19, immunohistochemistry) PMID:8184654
- Ctdsp1: (TS28, knock-in reporter) PMID:24194600
- Ctnnbip1 (catenin beta interacting protein 1): (TS28, knock-in reporter) PMID:24194600
- Cttnbp2nl: (TS23, RNA in situ) PMID:21267068
- Cul4a: (TS28, knock-in reporter) PMID:24194600
- Cux2: (TS20, RNA in situ) PMID:12971989
- Cxadr (coxsackie virus and adenovirus receptor): (TS23, RNA in situ) PMID:21267068
- Cxcr2: (TS22, immunohistochemistry) PMID:11444905
- Cyld (CYLD lysine 63 deubiquitinase): (TS23, RNA in situ) PMID:21267068
- Cyp26a1 (cytochrome P450, family 26, subfamily a, polypeptide 1): (TS22, RNA in situ) PMID:11744378
- Cyp26c1: (TS22, RNA in situ) PMID:12915310
- Daam1: (TS28, knock-in reporter) PMID:24194600
- Dact1: (TS22, RNA in situ) PMID:20170752
- Dact2: (TS24, immunohistochemistry) PMID:23349981; (TS23, RNA in situ) PMID:21267068
- Dag1: (TS19, immunohistochemistry) PMID:23722005
- Dapk1: (TS28, knock-in reporter) PMID:24194600
- Dbn1: (TS28, knock-in reporter) PMID:24194600
- Dctn2: (TS28, knock-in reporter) PMID:24194600
- Dgka (diacylglycerol kinase, alpha): (TS23, RNA in situ) PMID:21267068
- Dkk1: (TS22, RNA in situ) PMID:16195809
- Dkk3: (TS22, RNA in situ) PMID:16195809
- Dlg1: (TS23, knock-in reporter) PMID:11238884; (TS22, knock-in reporter) PMID:11238884
- Dlx2: (TS20, RNA in situ) PMID:7893603; (TS20, immunohistochemistry) PMID:7554927; 1 more
- Dmrt2: (TS23, RNA in situ) PMID:21267068
- Dnaaf2 (dynein, axonemal assembly factor 2): (TS23, RNA in situ) PMID:21267068
- Dnaja1: (TS22, RNA in situ) PMID:12495215; (TS18, RNA in situ) PMID:12495215
- Dock7: (TS23, RNA in situ) PMID:21267068
- Dpm2: (TS28, knock-in reporter) PMID:24194600
- Dpp6: (TS19, RNA in situ) PMID:20817268
- Dsc1: (TS20, RNA in situ) PMID:9404003
- Dsc2 (desmocollin 2): (TS23, RNA in situ) PMID:21267068; (TS23, RNA in situ) PMID:9404003; 3 more
- Dsc3: (TS28, knock-in reporter) PMID:24194600; (TS23, RNA in situ) PMID:9404003; 2 more
- Dse: (TS28, knock-in reporter) PMID:24194600
- Dsg1a: (TS23, RNA in situ) PMID:9404003; (TS22, RNA in situ) PMID:9404003; 8 more
- Dsg2 (desmoglein 2): (TS20, RNA in situ) PMID:9404003; (TS22, RNA in situ) PMID:9404003; 9 more
- Dsg3: (TS23, RNA in situ) PMID:9404003; (TS22, RNA in situ) PMID:9404003; 1 more
- Dsp: (TS23, RNA in situ) PMID:21267068
- Dst: (TS23, RNA in situ) PMID:21267068; (TS28, knock-in reporter) PMID:24194600; 1 more
- Dstn: (TS23, RNA in situ) PMID:21267068
- Dusp10: (TS20, immunohistochemistry) PMID:29445242
- Eaf1: (TS28, knock-in reporter) PMID:24194600
- Ece1: (TS23, RNA in situ) PMID:21267068
- Eci2: (TS28, knock-in reporter) PMID:24194600
- Ecm1: (TS28, knock-in reporter) PMID:24194600
- Eda (ectodysplasin-A): (TS20, RNA in situ) PMID:11203701; (TS20, RNA in situ) PMID:11023871; 5 more
- Edar: (TS16, RNA in situ) PMID:11023871; (TS20, RNA in situ) PMID:11023871
- Eem1 (extra-embryonic membrane 1): (TS16, immunohistochemistry) PMID:10822273
- Efnb1: (TS22, immunohistochemistry) PMID:8947026
- Efnb2 (ephrin B2): (TS22, immunohistochemistry) PMID:8947026
- Egfl6: (TS24, immunohistochemistry) PMID:18757743
- Eif3i: (TS21, immunohistochemistry) PMID:22260994
- Elf1: (TS23, RNA in situ) PMID:21267068
- Elmo3: (TS23, RNA in situ) PMID:21267068
- Emc8: (TS28, knock-in reporter) PMID:24194600
- Enpp2: (TS23, RNA in situ) PMID:21267068
- Ep300: (TS20, immunohistochemistry) PMID:10610021
- Epas1: (TS28, knock-in reporter) PMID:24194600
- Epcam: (TS23, RNA in situ) PMID:21267068
- Epha1: (TS24, RNA in situ) PMID:26941654; (TS23, RNA in situ) PMID:26941654
- Epha4: (TS24, RNA in situ) PMID:26941654; (TS22, RNA in situ) PMID:26941654; 1 more
- Epha6: (TS23, RNA in situ) PMID:26941654
- Eppk1: (TS23, RNA in situ) PMID:21267068
- Eps8l2: (TS28, knock-in reporter) PMID:24194600; (TS23, RNA in situ) PMID:21267068
- Erbb2: (TS23, immunohistochemistry) PMID:42060361; (TS23, RNA in situ) PMID:21267068; 1 more
- Erc1: (TS28, knock-in reporter) PMID:24194600
- Ercc3: (TS22, RNA in situ) PMID:23239958; (TS20, RNA in situ) PMID:23239958
- Esrp1: (TS17, RNA in situ) PMID:20533405
- Esrp2: (TS23, RNA in situ) PMID:21267068
- Esyt3: (TS28, knock-in reporter) PMID:24194600
- Evc2: (TS20, RNA in situ) PMID:23239958
- Eya2: (TS19, RNA in situ) PMID:9006082
- Ezr: (TS23, RNA in situ) PMID:21267068
- F3: (TS23, RNA in situ) PMID:21267068
- Fat2: (TS23, RNA in situ) PMID:21267068
- Fbln1: (TS21, RNA in situ) PMID:8850569
- Fermt1: (TS21, RNA in situ) PMID:30875130; (TS21, RNA in situ) PMID:16876785; 1 more
- Fgf10: (TS17, RNA in situ) PMID:27826253
- Fgf13: (TS22, RNA in situ) PMID:16123981
- Fgf21: (TS22, RNA in situ) PMID:16123981
- Fgf4 (fibroblast growth factor 4): (TS20, immunohistochemistry) PMID:28806497; (TS22, immunohistochemistry) PMID:28806497
- Fgf8: (TS17, RNA in situ) PMID:11641221; (TS17, RNA in situ) PMID:9570771; 5 more
- Fgf9: (TS22, RNA in situ) PMID:33959039
- Fgfbp1: (TS23, RNA in situ) PMID:21267068
- Fgfr2: (TS20, RNA in situ) PMID:8393815; (TS22, RNA in situ) PMID:7655084; 2 more
- Fhdc1: (TS23, RNA in situ) PMID:21267068
- Firre: (TS23, RNA in situ) PMID:21267068
- Fjx1: (TS19, RNA in situ) PMID:10072791
- Fmnl3: (TS28, knock-in reporter) PMID:24194600
- Fndc1: (TS23, RNA in situ) PMID:21267068
- Fosl2: (TS25, RNA in situ) PMID:7700631; (TS21, RNA in situ) PMID:7700631; 3 more
- Foxe1: (TS19, RNA in situ) PMID:25652407
- Foxi3 (forkhead box I3): (TS22, RNA in situ) PMID:23441037; (TS19, RNA in situ) PMID:23441037; 1 more
- Foxj1: (TS27, immunohistochemistry) PMID:18723525; (TS26, immunohistochemistry) PMID:18723525
- Fras1: (TS24, immunohistochemistry) PMID:18757743; (TS20, RNA in situ) PMID:32333816
- Frem1: (TS24, immunohistochemistry) PMID:18757743
- Frmd4b: (TS28, knock-in reporter) PMID:24194600
- Furin: (TS28, knock-in reporter) PMID:24194600
- Fxyd3: (TS23, RNA in situ) PMID:21267068
- Fzd6: (TS19, RNA in situ) PMID:10415363; (TS23, RNA in situ) PMID:21267068
- Gabarapl2: (TS28, knock-in reporter) PMID:24194600
- Gad1: (TS19, RNA in situ) PMID:10931484
- Galnt18: (TS23, RNA in situ) PMID:21267068
- Gclc (glutamate-cysteine ligase, catalytic subunit): (TS24, RNA in situ) PMID:11933164
- Gfod2: (TS28, knock-in reporter) PMID:24194600
- Gfpt1: (TS28, knock-in reporter) PMID:24194600
- Gja1: (TS18, immunohistochemistry) PMID:1315676; (TS19, immunohistochemistry) PMID:1315676; 1 more
- Gjb2: (TS21, knock-in reporter) PMID:14686892; (TS23, RNA in situ) PMID:21267068
- Gjb3: (TS23, RNA in situ) PMID:21267068
- Gnrh1 (gonadotropin releasing hormone 1): (TS22, immunohistochemistry) PMID:17948256; (TS21, immunohistochemistry) PMID:15155575; 2 more
- Got1: (TS23, RNA in situ) PMID:21267068
- Gpc4: (TS17, RNA in situ) PMID:15830372; (TS16, RNA in situ) PMID:15830372
- Grb7: (TS23, RNA in situ) PMID:21267068
- Grhl1: (TS24, RNA in situ) PMID:16831572; (TS25, RNA in situ) PMID:16831572; 1 more
- Grhl2 (grainyhead like transcription factor 2): (TS17, RNA in situ) PMID:16831572; (TS25, RNA in situ) PMID:16831572; 4 more
- Grhl3: (TS24, RNA in situ) PMID:16831572; (TS25, RNA in situ) PMID:16831572; 5 more
- Gtf2h5: (TS23, RNA in situ) PMID:21267068
- Gtf2ird1: (TS22, immunohistochemistry) PMID:12971990; (TS23, immunohistochemistry) PMID:12971990
- Has1: (TS23, immunohistochemistry) PMID:24057227; (TS25, immunohistochemistry) PMID:24057227
- Has2: (TS25, immunohistochemistry) PMID:24057227; (TS23, immunohistochemistry) PMID:24057227
- Has3: (TS25, immunohistochemistry) PMID:24057227; (TS23, immunohistochemistry) PMID:24057227
- Hdgf: (TS23, RNA in situ) PMID:21267068
- Hes1: (TS22, RNA in situ) PMID:12167404; (TS23, RNA in situ) PMID:21267068; 1 more
- Hip1r: (TS25, RNA in situ) PMID:24712472
- Hmga2: (TS20, immunohistochemistry) PMID:30654938; (TS23, immunohistochemistry) PMID:30654938
- Hopx (HOP homeobox): (TS21, immunohistochemistry) PMID:14516659
- Hoxa2: (TS20, immunohistochemistry) PMID:10789828
- Hpn: (TS23, RNA in situ) PMID:12744720
- Hr: (TS20, RNA in situ) PMID:10536052; (TS26, RNA in situ) PMID:10536052; 1 more
- Hs6st1: (TS23, RNA in situ) PMID:21267068
- Hsp90aa1: (TS18, RNA in situ) PMID:12495215; (TS22, RNA in situ) PMID:12495215
- Hspa8: (TS18, RNA in situ) PMID:12495215; (TS22, RNA in situ) PMID:12495215
- Hspb8: (TS19, RNA in situ) PMID:22213583; (TS23, RNA in situ) PMID:21267068
- Hspg2: (TS19, immunohistochemistry) PMID:23722005; (TS20, RNA in situ) PMID:15928325; 2 more
- Hyls1: (TS20, RNA in situ) PMID:15843405
- Igf2: (TS17, RNA in situ) PMID:11944940
- Igfbp3: (TS28, knock-in reporter) PMID:24194600
- Igfbp5: (TS17, RNA in situ) PMID:11944940
- Igsf9: (TS23, RNA in situ) PMID:21267068
- Ikzf2 (IKAROS family zinc finger 2): (TS25, RNA in situ) PMID:9560339
- Il17rd: (TS20, RNA in situ) PMID:11960706
- Inhbb: (TS28, knock-in reporter) PMID:24194600
- Iqgap1: (TS23, RNA in situ) PMID:21267068
- Irf6: (TS20, RNA in situ) PMID:23239958; (TS23, RNA in situ) PMID:21267068; 2 more
- Irx1: (TS17, RNA in situ) PMID:11714685; (TS20, RNA in situ) PMID:11714685; 1 more
- Irx3: (TS21, RNA in situ) PMID:11520674
- Irx5: (TS21, RNA in situ) PMID:11520674
- Itga3: (TS23, RNA in situ) PMID:21267068
- Itga6: (TS21, immunohistochemistry) PMID:8834471
- Itgb1: (TS19, immunohistochemistry) PMID:23722005
- Itgb4: (TS22, RNA in situ) PMID:8834471; (TS22, immunohistochemistry) PMID:8834471; 5 more
- Jag1: (TS17, RNA in situ) PMID:9108364; (TS20, RNA in situ) PMID:9108364
- Jag2: (TS18, RNA in situ) PMID:12167404; (TS28, knock-in reporter) PMID:24194600; 1 more
- Junb: (TS28, knock-in reporter) PMID:24194600
- Jup: (TS23, RNA in situ) PMID:21267068; (TS22, immunohistochemistry) PMID:11878758
- Kcnj14: (TS23, RNA in situ) PMID:21267068
- Kdf1: (TS23, RNA in situ) PMID:40739677; (TS21, RNA in situ) PMID:40739677; 3 more
- Kdm5a: (TS23, RNA in situ) PMID:21267068
- Kif13a: (TS23, RNA in situ) PMID:21267068
- Kif2c: (TS28, knock-in reporter) PMID:24194600
- Klf5: (TS23, RNA in situ) PMID:21267068
- Klhdc2: (TS28, knock-in reporter) PMID:24194600
- Klk10 (kallikrein related-peptidase 10): (TS23, RNA in situ) PMID:21267068
- Klk14: (TS28, knock-in reporter) PMID:24194600
- Krt10: (TS23, RNA in situ) PMID:21267068
- Krt13: (TS23, RNA in situ) PMID:21267068
- Krt14: (TS23, RNA in situ) PMID:21267068; (TS24, RNA in situ) PMID:9665399
- Krt15: (TS27, immunohistochemistry) PMID:21373883; (TS23, RNA in situ) PMID:21267068
- Krt16: (TS23, RNA in situ) PMID:21267068
- Krt18: (TS23, RNA in situ) PMID:21267068; (TS18, RNA in situ) PMID:15615879; 1 more
- Krt19: (TS23, RNA in situ) PMID:21267068
- Krt25: (TS23, RNA in situ) PMID:21267068
- Krt4: (TS23, RNA in situ) PMID:21267068
- Krt5 (keratin 5): (TS23, RNA in situ) PMID:21267068
- Krt6a: (TS23, RNA in situ) PMID:21267068; (TS24, RNA in situ) PMID:11118885
